microRNA set: Mapk8
Species: Mus musculus
Database: miEAA, miRTarBase mature

microRNAs (4):
- mmu-miR-1955-3p
- mmu-miR-203-3p
- mmu-miR-3572-3p
- mmu-miR-143-3p
